GO term: (1->3)-beta-D-glucan biosynthetic process
Species: Pseudomonas aeruginosa PAO1
Database: Gene Ontology annotations
Description: The chemical reactions and pathways resulting in the formation of (1->3)-beta-D-glucans, compounds composed of glucose residues linked by (1->3)-beta-D-glucosidic bonds.
Identifier: GO:0006075
Synonyms: 1,3-beta-D-glucan biosynthetic process; 1,3-beta-glucan anabolism; 1,3-beta-glucan biosynthesis; 1,3-beta-glucan formation; 1,3-beta-glucan synthesis; beta-1,3 glucan anabolism
Parent terms: is a (1->3)-beta-D-glucan metabolic process; is a beta-glucan biosynthetic process
Aspect: biological process
Evidence codes: IMP mutant phenotype

Genes annotated directly (1):
- ndvB (glycosyl transferase): involved in, IMP PMID:23637868
